Organism: Homo sapiens
Source: Alliance of Genome Resources disease annotations
Evidence codes: IDA direct assay; IEP expression pattern

Associated genes (3):
- CYP26A1 (cytochrome P450 family 26 subfamily A member 1): marker, IEP PMID:18059332
- GPX3 (glutathione peroxidase 3): implicated, IDA PMID:18664505; IDA PMID:16229808
- GPX7 (glutathione peroxidase 7): implicated, IDA PMID:18664505

Disease: Barrett's adenocarcinoma
Identifier: DOID:7941
Synonyms: adenocarcinoma arising in Barrett's mucosa; Barrett adenocarcinoma
Parent terms: is a esophagus adenocarcinoma
